I-XW-053
Homo sapiens, Probes & Drugs

Targets (6):
- GAG: biochemical pActivity 4.07
- GAA (alpha glucosidase): biochemical pActivity 4.45
- GLA (galactosidase alpha): biochemical pActivity 4.5
- ALDH1A1 (aldehyde dehydrogenase 1 family member A1): biochemical pActivity 4.6
- HPGD (15-hydroxyprostaglandin dehydrogenase): biochemical pActivity 4.55
- KDM4E (lysine demethylase 4E): biochemical pActivity 4.8
